SMC1A (structural maintenance of chromosomes 1A) (part 4 of 4)
Homo sapiens, TFLink, small- and large-scale evidence

Targets, continued:
SLCO2B1, SLC35E2B, C4orf33, TSNARE1, PYGB, STK11, KCNMB4, RREB1, ATP8B2, JARID2, CRIP1, KCNQ2, COA1, WDR17, PIP5KL1, FAM241B, SFXN4, SMTNL2, NTNG1, TMEM50B, SPSB4, FAM53A, PLEKHB1, PARP9, UNC13B,
WDR1, CNBD1, LMO2, PKIA, CHAF1B, NR4A3, THOP1, CARF, GPRIN2, MARK2, NFKBIZ, AFAP1, UFM1, INTS9, GOLGA6A, FKBP8, COPS8, HBQ1, SLC35E1, MAP2, MARCHF7, DVL1, NBL1, ING4, SH3YL1,
ZBTB43, PKD1L1, MTIF2, SLC7A8, IP6K1, KRTAP5-5, PLXNB2, KITLG, EYA1, PARP4, IGLV4-3, FAM219A, EFR3A, CALM2, ATIC, CXorf38, PAX5, INTS2, PLIN3, HTR3A, EP400P1, RPS6KC1, BLOC1S1, SLC30A4, ZNF570,
ING3, SLC1A5, CDH2, RFPL3, ATP6V1H, UCP2, PLSCR1, SNX10, PITX3, ERCC4, PAPLN, SHC4, ZNF132, RALGPS1, MROH8, MTX1, MT-ND2, MMADHC, IRAK4, MFSD6L, PTP4A1, INPP5D, APEH, NSUN3, RIF1,
PALLD, HNF4G, MRAP2, C8orf44, C2CD4C, FOXA1, PRELID3B, ANXA7, CEP112, AOX1, ACP2, KRT32, CMBL, RAB27B, ESAM, TMEM71, DPF1, ZNF669, ATP2C1, ARPC4, ZG16B, CALD1, SLC2A6, ARHGEF28, SLC22A3,
LUZP4, CARM1, IRS1, ZNF143, PPM1D, CKS2, DLX2, RPL36AL, ZNF26, SEC23B, CPEB2, HARBI1, RASAL3, SH2B3, MRPS35, LCE3A, INSYN2B, PLAC8, RUNX2, DSTYK, PLEKHO1, CCNB1, PIPOX, FBXO36, CDCP1,
TMEM52, FXYD2, GRIA4, ZNF226, COL9A2, PBLD, TRAV17, GPNMB, ZFP82, SORBS3, MIX23, HPSE, SRP54, MPI, MTRNR2L12, BEST3, DYNLT3, AUH, P2RY6, JPT1, TIPRL, HERC5, CRTAM, POU3F1, SPAG17,
NOL3, PRMT9, DGKG, DDX5, STPG1, C10orf143, USP28, GPBP1, PMEL, LDHAL6B, WDR70, FAM174B, LRP8, SMPD2, ERO1A, UTP6, PCTP, ANO4, BIK, CHMP5, ZNF682, SIRT7, GCLC, CEBPZ, SH2B1,
IL21R, APLP1, FNTB, RGL3, LINS1, C5orf15, NINJ1, FAM161B, POLE2, SRBD1, DRC4, BTBD8, RTRAF, CHST12, GIMAP5, MRPL16, TAF5L, OPN5, GPR68, SDSL, PNLIPRP1, IL13, HINT2, TMEM144, NPW,
KHDRBS2, IL18R1, NFIB, NUP93, CYSRT1, CD86, PCIF1, PDS5B, SLC37A1, FGF2, CIMIP5, PAEP, MUC20, EIF4G3, CTBP2, KIF2C, RSF1, PARL, CCDC190, ZNF75A, ZNF235, TRAPPC10, SP4, RNF168, TRAJ12,
HRK, SDHC, CCL22, NIN, EEF2KMT, RDM1, DDX27, ACOT7, USF1, CITED2, PAK3, MFGE8, CABIN1, FBXW9, LYSMD4, MISP3, FBXL3, DDRGK1, PEX12, MSTO1, GAS6, MTPN, CCL25, ATG7, DCAF7,
WAS, NONO, ARL15, TRPV3, ZSCAN25, C12orf76, RUVBL1, PCDHB2, ARK2N, MAP1B, ZSCAN29, CHMP4B, PTPN1, RPS19, NDUFA7, CCNDBP1, CXADR, ZNF829, MRPS16, UCK1, CIAPIN1, ETNK2, ALDH1L1, ZNF440, SPATA33,
SRXN1, BROX, TMCC1, CPQ, SLC17A8, TRAPPC2, CWH43, SATL1, DENND10, KDM4A, NFATC2, WDR97, TAF4, TMEM106B, SENP1, MLXIP, PTBP2, CLDND1, AREG, MPDZ, MRPS11, CALCOCO2, GLT8D1, LRP6, BRWD1,
KLRG2, FXR1, AP5B1, ZNG1E, ALKBH6, HES6, TOMM20, OPTN, WDTC1, COXFA4L3, URB1, GCHFR, AJM1, TBC1D4, TEKT4, TOGARAM1, PLXNB3, LSM4, PAICS, TMEM126A, BET1, NRIP1, NEDD4, PPAT, GATM,
GNPDA1, UBE2D3, IGF1R, ZBED2, SENP3-EIF4A1, RTN4R, MOCS1, SYNJ1, SELENOI, ZNF516, ABCA7, GPR157, ELAPOR1, ZNF302, C11orf16, PRNP, ZFP36L1, RMI1, HCFC1R1, SLC44A1, ANXA1, APBB2, SNN, PSMD11, MLF2,
THEM4, RAB2A, SCAMP4, FERMT3, CFAP58, ZIC4, HTR6, ICE2, SPATA13, PNPLA5, GPCPD1, NECAB1, CREBL2, WNT5B, CCL4, LRRC8E, WNT4, FASTK, MRPS14, RNASE8, SLITRK3, DCAF11, CYP4V2, PDE4D, SAA2,
ANKRD10, MIF4GD, ANKRD33, SNX21, PRADC1, CCDC88C, GSDME, POU6F1, RPL37A, IL1A, HLA-G, MTERF4, ZNF555, DTWD1, C8orf74, NAA15, NBR1, NXF1, TMEM170A, VTI1B, C11orf97, CFAP97, DHPS, PRXL2A, TEKT3,
TNFRSF11B, XPNPEP1, COLGALT1, BMP6, PITPNC1, HVCN1, P2RY8, GPR176, RPUSD3, NOP16, ZFAND5, PAG1, PWWP3A, BIRC3, BRWD3, HOXC13, TBC1D22B, PPP2R5D, SLC8A1, CES3, GPATCH1, SYK, TP53BP2, CSTPP1, IGLV3-1,
GPATCH4, KCNJ5-AS1, WDR54, INTS6, ASTN2, DDX4, FAM133B, TMEM116, SLC38A10, PSMA7, TP63, LMO7, NKD1, ATG3, HSF2, CX3CR1, IKZF2, LDLRAP1, CORO7-PAM16, TMEM74, LRP5L, MYH10, POLI, NOL4L, DDX39B,
RPAIN, GSTP1, JSRP1, MANBA, TXNDC9, ABCD1, CFAP97D2, CPN2, PJA2, BLZF1, SUGP2, GLG1, CASKIN2, ZC3H12A, LCN8, CLOCK, MYO1B, APOOL, MCAT, NKIRAS2, DPP9, GATA6, XAF1, CCND2, GBX1,
AQP11, UBAP1, TRIM21, RPS2, TVP23C, ORMDL2, IL19, EIF3D, NTN4, CIRBP, ABCA2, AKAP19, PGM2, GRM2, ANKRD7, PHF11, CCNY, GOT2, BCAS3, ALPP, SLC37A2, OPN3, POLE, AGAP2, SPACA1,
GPR149, CCDC18, ZNF830, GPAM, STIP1, UBE2L5, DCC, TIPARP, SHLD2, MT-ND3, RGS9, E2F5, BYSL, PRR5L, AP5Z1, QPCTL, EXD2, FBXO16, PCED1A, RNLS, TMEM95, CECR2, GSTO2, FBXO24, ARHGAP45,
GUCD1, TSPEAR, NR3C1, DIS3, GRIN3A, DCAF13, TBC1D15, NCOA2, UBIAD1, SNX3, PHYHIPL, TRIM56, ENTREP3, TIGD6, RBM19, ABI1, NAB2, ALG11, CRIPAK, FHL1, TRAV5, CAND1, PLXNB1, NEFM, CAPZB,
TMEM225B, ALCAM, KALRN, ZCWPW1, VHL, UBL4A, CHML, CMTM8, SDF2L1, CSMD3, DUOX1, POLR2A, SNX32, TET1, ZNF468, DUS4L, RBPMS, SELENOW, RBM43, FMC1, LHX4, ZNF778, ATP6V1G2, LRRC75A, KRTAP5-10,
DIP2B, ZNF92, EXO1, MAB21L4, TRMT5, LDLRAD3, FGF1, NAA35, NPRL2, WDR7, ZFX, RACGAP1, IGLV4-69, TRBV20-1, AUNIP, CYP11A1, UBE2E2, TMEM265, ZBED11, C1orf21, MED9, CDC14B, XRN1, GPR21, JPT2,
TLCD2, TSLIG3C, BCL2L12, REV3L, VPS33A, PHAX, FXYD5, ZNF212, TSNAX, SCMH1, FAS, MRPL54, DONSON, ARVCF, XPO4, UAP1, TEX2, HCRTR1, ARMC9, IGLV1-44, COMMD3-BMI1, PDGFA, MATCAP1, PRPS1, REELD1,
REL, ITGA2, NT5M, CLIP4, LGI4, FJX1, PNMA8A, POLH, PLPPR5, SP1, SKIC8, METTL9, ZNF121, POMGNT1, ZBTB7A, RAPGEF6, DDX21, TBC1D9, MSH4, LRRC72, MTNR1A, CFAP276, TRAV6, HNRNPA1, ZKSCAN4,
PACSIN1, KCNB1, BLOC1S6, TRIM47, ITGA5, ABHD6, CCDC186, BTBD2, DHX58, BAG4, KCTD14, AMBRA1, SLC22A31, TTC7A, IFT43, AADACL4, PIDD1, PRDX6, AKAP11, FHIP1B, PHF23, WRN, CHMP6, ODAPH, RIMKLB,
VSIR, F8, UBXN2A, SLC38A7, NRXN1, RND1, IPO11, INPPL1, ATN1, HSPA6, SPACA5, PIK3R4, RGSL1, ATM, CD37, PACSIN2, GLTP, BTBD18, HLA-DRA, PSMA8, NOAZFP, PLPP1, HOXC4, TEX261, SAMD14,
IL7, SNIP1, FYTTD1, MED28, TMEM9B, SLC27A1, ZNF761, HECTD2, FST, SYT17, PGP, STN1, ERI2, NGFR, ZNF41, TM7SF3, VAMP3, OTOGL, NDUFV2, HSD17B14, NMNAT3, MTX3, CLEC1A, KLF10, LMF2,
GABARAPL1, EFL1, GOLGB1, BTLA, TXNDC11, CCDC149, BRD9, CDK5R1, ZNF441, VAMP1, TSPYL2, MTUS2, SMPD4, RAB33B, COL6A2, FNTA, ZNF3, LPAR6, HNRNPH2, ACAD9, ANKRD26, JOSD2, NEIL2, ASB8, MFSD12,
PER1, GPR108, YEATS2, CORO2A, ASCC1, QSOX1, DCTD, ERP29, GJC1, WIPF1, LIMA1, MBP, CCDC150, MKRN3, ACKR2, RPL13A, MYO19, PLPP7, SERPINA1, ATP8A1, MRC2, EI24, SLC4A4, HS3ST2, THAP1,
TRUB1, RTF1, BLOC1S5, GUCA2A, TULP4, SEC31A, POLN, MID1, PSMC6, PSTPIP1, AKAIN1, C18orf32, AHSA1, VDR, MRPS24, TMEM87B, SACK1A, IREB2, B4GALT6, CHMP7, PSMD2, ZNF213, ATP11B, ARID1B, VPS37C,
PSMA5, RAPGEF3, ODAD1, SYNGR4, SYPL2, ELOVL2, NME1, AEN, GRK6, ZNF841, PCYT1B, MYL10, DENND6A, FBXL14, CATSPERE, NCSTN, MMP23B, MTA1, EVPL, ADGRF4, DPPA4, CCDC3, VANGL2, NPHP3, CNOT7,
MAP3K20, NIFK, UTP25, NBPF3, PSMD3, ZNF417, SCFD2, C11orf65, TRBV13, RNF145, KDM6A, ZNF407, SFN, MLH1, ZNF697, SNRPD3, SP8, PRSS16, ZMYND8, MRPL4, JMJD1C, FAM180A, ZNF571, ZNF296, GK,
STIL, COMMD10, TBL1X, MPHOSPH8, TLE1, DNAJC9, TM9SF2, SBNO2, DNAAF19, ELMOD3, MADCAM1, EME1, GATA3, LACTB2, SLC5A2, IL12A, CFAP52, ESPL1, DNAH2, ZNF564, LMLN, GLCE, HK2, EFR3B, KLRC3,
CD300LG, SIDT2, FBXO47, GIT1, EARS2, CGB7, LYRM2, PLCB3, SENP7, ECI1, BAHD1, HSD17B4, DDX25, RWDD1, ZBTB18, CSDE1, RRP36, NIT1, DUSP23, ZSCAN26, SARS1, GPM6A, SREBF1, RFK, DACT1,
RIMS1, TSNAXIP1, USPL1, WFDC3, PDK2, SLC2A8, ATL1, LNPEP, CREB1, TM4SF18, ECHDC1, AHRR, FNDC1, VPS16, ANKRD36B, RASL12, STK26, IGBP1, APOO, WIPF2, DNAH5, APPBP2, SMARCAD1, STRN4, MPP2,
PITPNM1, POLQ, IKBIP, PARP3, TIGD3, TMEM230, CLTA, SCD5, PLAGL1, EMID1, KLK5, RBL2, ANKRD20A4P, ADM, HSPD1, LRFN4, EFHD2, FANCI, PRNT, NMUR1, HOXD10, LPCAT3, USP7, NEK4, ZFP90,
FRS2, SMAD7, VSIG10, KNSTRN, ZSWIM5, MMP14, CDC42BPA, NECTIN1, ZBTB22, YIPF7, TSEN34, TMX4, CREB3L1, TGFB1, RAB11FIP5, LRIG2, VTA1, SINHCAF, ATP5MC1, NSMCE2, ZNF791, GM2A, PIH1D1, NDUFA8, CRACR2A,
HCN2, ERFL, ALKBH4, MDM4, CLDN7, JUP, NCAPH2, DCDC2C, SPOPL, NINL, ZNF625, SEMA3G, SLC25A19, CAP1, DNAJB2, SOHLH2, ZNF80, GPR183, SEC63, GMPR, PAAF1, APIP, KNTC1, WDR87, XAB2,
TEX55, ZNF724, HECA, IFT70A, FOXN4, TMEM184B, NDUFS6, NUP155, C18orf54, APAF1, FBXO42, EIF3K, UTRN, EML6, EDC3, ASCC2, SLC9A4, PRRC1, NUAK2, FCAMR, TXN, PSORS1C1, PSMF1, COX6B1, EDEM3,
MRPL40, PLEKHG1, GAR1, LHFPL1, NUDT16, SELENOO, ARL16, LSR, MROH1, CDHR1, VIPR2, DLX1, ZNF10, NRDE2, SPRY2, DEFB121, TIGD5, CLIP2, SMIM10L1, BUB1B, AHDC1, RUVBL2, RPF2, CHTOP, PRPF31,
KLRC4, SRRT, PCYOX1L, CEP170B, POP4, NDUFA9, UGT2B15, SPATA17, HTR1E, LRRC42, RPN1, TRGV4, ATAT1, PRICKLE2, THBS1, KPNA2, ELAC2, LAD1, VIPAS39, C19orf73, KRCC1, AVEN, TEX30, CENPN, TCF7L2,
GCN1, BMI1, UBALD1, SF3B3, ADH5, CTHRC1, FAM221B, STOX2, IGF2BP2, CRTAP, PCLAF, EMX1, ZBTB32, TCTN3, PRSS35, GSE1, GPR139, BRD3OS, MCUR1, PMPCB, BCL11B, CXCR1, TMEM200A, CNNM4, TMEM267,
SPTBN4, TRPM6, COA8, CLEC17A, RFC1, HERC6, ST8SIA6, ANKDD1B, NCOA4, UVSSA, SMIM10, LSAMP, NUDT2, ZC3HAV1L, ABCB10, ZBP1, EMX2, THBS2, CERS5, TMPRSS9, KIFBP, TANC1, TBR1, MIF, TBL2,
CHMP2B, SNRNP35, RERE, MAGT1, SCAF8, ADK, DSEL, TLR5, FAM91A1, GLRA1, GALNT18, GRB14, MED6, TUBA3C, SLC4A5, B2M, FPGS, GMIP, FOXH1, CSNK2B, MLST8, MUL1, PRKCSH, ERP27, GATAD2A,
TMEM179, BBS1, TPI1, C11orf98, MKNK2, CRAMP1, SNTG2, FAM169A, DBNDD1, SYNM, ADAM28, TRBV29-1, PLD5, MDH1B, NYAP2, BTAF1, SH3RF2, CTNNAL1, PANK1, RNASEL, CTBS, RAB32, PLCG1, MAEA, RAB5B,
CDH24, ISG20L2, FLRT2, UQCC6, NUP153, MTREX, CFAP298-TCP10L, MRPL34, HAPLN3, PTPRS, FARP1, ZNF592, NEK5, DDX51, RNF166, USP25, TAFA3, IMMT, KCNJ5, MTHFS, KBTBD3, POLR1B, GRIA2, GRIK4, CDCA8,
GARNL3, MEI1, TYMP, KCND1, RANBP1, GHDC, KDELR3, E2F6, LPGAT1, CPEB1, PRORP, AKT1, LRAT, PCMT1, BCL2L14, TMEM167B, CLN8, TPR, MORF4L1, CDH18, SCAMP1, OSER1, NOMO1, ILDR1, PANK3,
SELENOK, CBLL1, ZBTB39, RPL7L1, SYCE2, MUS81, NPTX2, HS3ST1, ZNF658, HOOK1, SEPTIN2, CYP1B1, HOMEZ, RPP25L, DPF2, PYCR1, LMBRD1, RPL15, SEMA3D, GLT8D2, TMEM248, SATB2, LEFTY1, RBBP6, SETD9,
FDX2, PSAP, IL20, MMS22L, BRINP2, RAB8A, CSNK1A1, STPG2, ANXA3, ZSCAN18, INTS10, TTC4, INPP5B, STAMBP, ABL1, PRKDC, SELPLG, PELI1, ZNF584, RAB26, ZNF117, ZMYND11, PARP6, EPM2AIP1, FRMD5,
RASGEF1C, TRAV18, LARS1, PDLIM5, ANO7, ABRAXAS2, ENTPD5, ADGRG3, DNAH10OS, BBS5, PRPF39, MAP7D1, CHSY3, TMEM278, RMND5B, PAX2, MAU2, ANAPC15, GSK3B, B4GALT4, NNMT, ZNF507, VMA22, PPP1R2C, HEMK1,
IGLV3-21, FOSL1, SPATA2, TEX10, H2BC5, KLHL23, CCDC14, TBCCD1, ZNF385B, ORC5, ADAMTS16, STX1A, RALGAPB, KCNN3, ERMP1, PLA2G6, ZNF519, ALAD, ID1, MOB3B, COL4A1, KLC2, RIOX2, PAK1, HERC3,
GIMAP2, CCDC144A, REEP2, TESPA1, RNF181, SV2B, SCX, GADD45B, EBAG9, SEPTIN11, PIK3R5, PURG, RBFOX2, AMZ2, ATP2A3, GEMIN5, IDH1, TRAP1, NAA38, BDH1, PRPF3, C3orf36, ZNF568, MTF2, C1orf122,
GTF2I, NFS1, LPIN2, C16orf46, TMEM260, SMAD6, PPIL6, SERPINA5, NQO2, RAB11FIP1, FMN1, TMEM258, NKTR, GNAI2, DNM3, H2AC11, UQCR11, GGA2, PLEKHG3, MARK3, ARHGAP5, ECT2, SPAG8, METTL25, TRGV2,
PECR, CDC25C, VPS35L, GRAMD1C, DNTTIP2, TNFAIP1, TPSD1, KCNA7, ZNF335, ZNF821, KRTAP2-3, HEXIM2, RASIP1, RAC3, SLC5A5, VASN, GIPC2, ZCCHC7, ITGB1BP1, CEP95, RAVER1, MPG, HS6ST1, COBLL1, MTCL2,
GSKIP, CBFB, GNG3, CEBPE, THRA, DNMT3B, TRAF7, NCF4, MAP2K3, SERAC1, CHRNB1, AARS1, TPRA1, MAP3K3, CBX5, PPP1R37, ATP2B4, PHOSPHO2, ZNF57, RIPOR2, PPARGC1A, GPALPP1, RPL18A, PTCHD4, PXK,
PPP4R1, LRRC38, TWF2, ITPR1, ZBTB40, RAD51, ABRAXAS1, LHX2, THAP2, ACTN2, GNAS, CACNA1G, NPDC1, GIGYF2, SLX4IP, LSM3, NPR1, ANKMY2, ZFAND1, STX18, DIPK2A, TMEM131L, GALR2, SERPINE1, GGA1,
NCAPD2, TIMM17B, ZNF860, MT1E, PIGT, PGBD4, KCNH2, OLFM1, DET1, NCKAP1L, STX16-NPEPL1, EPB41L4B, IGFBP6, RAB3A, BCAM, NDUFV1, RIMS3, NOSTRIN, RAP2B, IRGQ, CSNK1D, BRI3BP, REXO2, LRP4, ESCO1,
CR2, TFPT, CS, PRSS8, CYFIP2, POLR2I, RADX, MGST3, ELL2, SNRNP40, RNF139, KHDC4, MST1, TRGV9, ZDHHC23, FBXO6, PMVK, NPAS3, CHMP1A, SPRED1, FTSJ3, SNCA, SERP2, STAT5B, PLAC1,
COL13A1, FAM89B, TMEM67, TBCB, SLC24A1, GTPBP4, ANKRD16, TCN1, SYNGR2, TLR1, RAB21, SEC24B, CTDSP1, NKAPL, TAB1, NFE2, ARK2C, SSH3, NTS, ARHGEF6, TASP1, OGG1, PFN1, RNF207, TNRC6A,
BMP2K, SPOCD1, COMMD1, IVD, BRF2, CPNE3, TEX48, AQP5, CEBPA, SCGB2A2, AGFG1, ZNF511-PRAP1, APTX, IGKV6D-41, VCPKMT, PSG1, VPS54, KLHL31, RBM11, GID8, CRYZ, SPMIP3, GGT7, BSND, CIMAP3,
ZC3H15, HIVEP3, GMNC, RUSC1, NRGN, VWA8, GAK, ABHD11, SKIL, BMF, PTPRD, PLEKHJ1, LUZP1, GDNF, COTL1, SCGB1C1, EHD2, PRKCB, CPNE7, GARIN5A, LRP2BP, CLCN6, HM13, HIF1AN, SLC6A8,
PYROXD2, TCAIM, TARS3, RCOR2, LAMA3, FMNL1, ZBTB44, PEX13, VWA2, BLTP3A, SPDL1, PODNL1, MTR, TEX14, CNPY2, SMPDL3B, CA8, GADL1, VANGL1, PAK6, CMTM1, PPP1R9A, MMS19, WHAMM, SLCO5A1,
THNSL1, ARHGAP25, LAMP3, MTARC2, ZNF541, HSF2BP, FZD5, STK24, WNK2, SULT1A1, CCL13, DEDD, PHYH, FOXI1, RTF2, ACTR3, ECHS1, PHLDA1, CROCC, RHBDD1, SH3BP2, STK25, WDR37, YJU2B, C1D,
DDX24, FURIN, PSMD10, MAPK8IP3, GNPTAB, NID1, YIPF1, CTNNA3, S100A3, CNTD1, DHRS9, DYNC1LI1, ATP13A5, COX8C, MAP2K7, PRMT3, PRKCZ, TMPRSS12, C1GALT1C1, CCT8, SLC39A8, G0S2, DOCK4, PITRM1, FUT9,
ASTL, PAQR8, SMAGP, CDKL1, IFNAR1, DNAL1, TRPC4AP, NBPF19, TTLL6, TDRD10, PAK2, RAB4B, ANAPC2, NRDC, KDM2A, MRPL57, SPMAP2L, TSPAN10, PRR23C, ZNF736, PFN2, RBM25, GMPS, PCBP3, CD244,
XPO6, DESI1, OS9, EPHX1, DIS3L, AZI2, TK1, HCAR2, PITPNB, BTBD19, THUMPD3, SEPTIN5, EIF3G, B4GALNT2, ZBTB4, LAT2, DNAAF11, PSMG3, AGO1, TUFT1, OTUD3, FOXC2, IRF2, ASXL1, IL1RAPL2,
DRG1, ANKRD33B, ARGLU1, MAST1, MYO1E, PRKAG1, SETD4, NDUFB1, IGDCC4, TYW3, HYAL2, KCTD6, HMOX1, FAM234B, KLK9, RASSF5, PCID2, POLD2, PPP1R16A, ANXA2, BOLA3, UFSP1, RCN1, DDB2, C5orf34,
SEPHS1, PCMTD1, IGLV1-51, STK10, JAKMIP2, RBBP8, TRAJ7, ARF6, CIB1, IRF3, GPN1, TAF5, NUP210, ACBD7, ZMYND15, BLCAP, ARG2, CHST13, DRG2, JMJD8, USP54, SLC7A7, WDR48, API5, GPR63,
PEPD, KCNT2, GATA2, PGLS, FBXO34, CCN5, SH2B2, LACC1, PARM1, ATOH8, SAP130, IKZF3, IGF2, SLC18A1, EML5, TRAF4, ZDHHC17, PDZD7, BCCIP, TTN, PSTK, SLC22A4, SDR39U1, PRRC2C, ASB12,
TSPAN14, CD80, SLC25A31, COL7A1, STMN3, RGL2, KIAA1671, GTF2H4, ATP6V1G1, ACTR10, TFCP2, TCTN1, USP10, APCDD1, SLC46A3, NDUFAF2, GABRQ, ZNF583, NDUFB7, MIA2, TTYH1, SF3A1, ACBD6, ANKHD1-EIF4EBP3, LAMA4,
MRFAP1L1, DENND5A, MICU1, EBF1, TEX12, ING1, DOC2A, TBX6, ST6GALNAC1, ZNRF2, TMEM134, TCF19, CAV2, PLIN2, ACTMAP, DRC10, STYXL1, UBASH3B, LRFN2, BEND7, GTF2IRD1, ADSS1, SCARB1, SPTY2D1, LGR4,
AQR, LRRC37A3, BICRAL, WIPI1, CST8, ARL4D, UQCRQ, METTL18, CWC15, LDAF1, S1PR1, MPO, MMRN2, DENND4B, HPX, BAALC, FAR1, NCALD, BCDIN3D, ART3, ELAVL3, SEC61A2, GALNT9, CDCA4, NBPF1,
EPSTI1, VWA5B2, TRAPPC14, PTPN4, LIMD1, PDGFD, ZBTB17, ZNF473, TCF7L1, TMC5, RYBP, STRBP, GJA1, USP30, NCAPH, MRPS17, CFAP70, B3GALNT1, CFAP43, CPNE8, SMC3, LGALSL, CD247, FKBP7, SLC30A7,
MAK16, EIF5B, MED24, PARVA, IGSF21, RPL34, FOLR1, LRP2, FRMD4B, NCS1, NUBP1, BHLHA9, PPP2R3A, GSG1L, PAFAH2, ASXL2, ESRP2, RPE, TRBV5-1, VPS37D, TEFM, OTX2, TNNT2, S100A1, NBPF26,
PGAP6, AKR1D1, PTPN20, ALKBH7, AP2S1, BARX2, ANKRD39, RBBP4, CALB1, SLC29A3, WFS1, SNAPC3, KRT18, RIN1, EIF2B4, SLAMF8, LRIG1, KHNYN, IDO1, MCC, YIPF4, FBLN5, RNF149, ZBTB9, ZNF766,
OTUD4, SMIM30, TJP3, ITGB7, SLC40A1, PPP1R11, PPP1CC, PELO, COPZ2, DRC9, METTL23, AARS2, GLYR1, ATP13A3, UQCC2, HOXA5, NPY5R, USP16, NEU3, HS3ST5, MGRN1, CTDNEP1, GPN2, SAMTOR, HMSD,
ECD, ZNF862, TMEM170B, DYRK1A, TMEM201, ADRA2C, MED12, PTPN12, DISC1, SATB1, KDM8, SLC25A21, ERGIC2, ATP1A1, RNF115, SQLE, NDFIP2, ARL14EP, PIAS2, MGARP, KDM6B, PPA1, SAXO5, FRRS1, DNAJC16,
RABGGTA, MAFK, PSMC4, AKAP13, SLC26A11, CENPF, IL12B, ARMH4, MAPK6, PRKACB, MFN2, PXYLP1, SFTPD, CLDN12, MT1M, FUT8, PTPDC1, CSPP1, IDH2, ZNF696, ZBED1, DMPK, ILKAP, IGLV3-16, CASTOR3P,
GLP1R, SLC16A7, STYX, DPH1, KCNJ2, ALX4, DUSP18, MAPK8, PEX10, NELL2, ACER3, UXT, LCE1E, WIZ, RALGPS2, MINPP1, ZNF470, EMSY, UIMC1, KAT5, LTV1, CCDC107, SNCG, ZNF276, POMT1,
RBM4B, IL1RAPL1, LAMTOR1, FSTL5, C12orf56, STT3B, IGF2BP1, PCDHGA10, LINC02898, MIOS, PHACTR4, RPRD2, ADAMTSL5, ATP6V1C1, XRCC3, RPN2, ERG28, RANBP9, CDCA7L, ZMYM6, SSTR3, MYCBPAP, AAGAB, HOXA1, CALHM2,
STAT1, WDR77, SACM1L, CA2, BFSP2, CCDC62, EIF2AK2, CALN1, ATXN1L, LCN12, WDR73, TRIB1, BMPR1A, OGFOD2, FAABTP, MIEF2, MORN2, FEZ1, ACBD3, SH3KBP1, RPGRIP1L, RHOB, NDST3, GPAT4, SERINC4,
MORC1, PPY, UPF2, CCDC42, CLCN7, FRMPD1, NPM1, POLR3GL, MRPL22, RPL3L, PABIR1, SLC25A44, DPM1, CNMD, PANK2, ZFAND3, SLC35E4, KCTD9, TBX21, ATP6AP1L, OVOL2, GATA4, H3-3A, ASPHD2, TAF1B,
PAMR1, H2BC4, TMEM160, ARRDC3, TOMM5, CHRM4, SLC2A4, QRFP, TNNI3K, B3GALNT2, LRRC2, ADAT1, ACSL3, LIAT1, RAF1, CLPSL2, ZC3H14, MAP2K6, ARL8B, PPM1H, PSMA6, CEP131, PM20D2, PPP1R14A, TMEM178A,
NWD1, RTN2, BCL7C, GLIPR2, NUDT6, HIVEP2, ZDHHC12, IFT140, THTPA, SLC27A5, C1orf116, SLC26A2, CCSER2, SSPN, TMEM234, HMG20B, PTOV1, TXNDC12, SEMA6D, SNED1, USP38, SUMO3, DPAGT1, ULK1, SHFL,
ARMC12, GPRC5C, SNX27, SH2D1B, IRAK1BP1, ANKRD36C, PLGRKT, SULF2, KRTAP10-6, SERTM1, OR2B11, TPPP, TMED8, PDP1, PRKCQ, ALPK2, CBX1, GLA, RBBP7, TIMM9, LCOR, RPL38, LETM1, KRTAP7-1, KPNA5,
CEACAM8, PCDH17, MED22, GGCX, ZNF19, RAD23B, CPOX, PSME3IP1, APLP2, CPEB3, CEP135, PPAN, CCNC, NKX3-1, GSAP, RFNG, TTC21A, ABCB1, UBA3, LONP2, R3HCC1, RPS25, SAMD5, HTATSF1, FAM171A1,
NACA2, NME3, PTPRG, SLC18B1, TICAM2, SPG21, CRISPLD2, CASP7, SLC24A3, TMEM275, UNC13A, ALS2, RSAD1, PHB2, NANOS1, CNKSR1, RCAN1, ZNF548, PAQR3, MTBP, CHRNE, UPK3BL1, SLC20A1, DCP2, USP44,
IFIT2, UGT1A5, ANKHD1, UBE2L3, TMED4, CIB4, PTMA, BRINP3, PRDM1, MKLN1, PHF14, GIPC1, KCTD12, UBA2, KCNH5, ENOSF1, POU2AF1, NBN, MICAL3, NOTCH4, CCZ1B, CNTN2, ITGA4, CPNE4, ABAT,
SLC25A1, MATN3, WSCD2, TRAV26-1, GDF9, AGXT2, CEP250, NDC80, PIGC, CHCHD2, PEX3, DNMT1, PPHLN1, UTP18, NPTX1, ATRIP, PREP, C3orf80, SRRM4, ANKRD13C, EIF4H, DCAF15, RAD51D, CORO2B, DEDD2,
HECTD4, RPL27, AP4M1, ZNF557, NPPC, KIAA1191, ATE1, PNRC1, FOXP2, GTF3C2, PAPOLB, MRPS33, GRIN3B, URB2, PITX1, DNM1, PACRG, THEM6, TCP1, ADCK2, WNT5A, MSL1, CLN6, GLOD4, EIF2D,
LURAP1, ANKRD54, TMEM40, CASTOR1, GBA1, MEX3D, ITGA1, EIF2S2, HNRNPM, TP53I11, UBE2G2, KMT5C, DOCK9, CAP2, PROCA1, GTPBP8, SYBU, ABCA9, DNMT3A, MBLAC2, COL25A1, MIMS2, NCOA7, NAA50, ATG9A,
ALPK1, NUDT1, ZC3H18, CPAMD8, PDE4C, NDUFS5, PPM1K, ZNF775, KAT6B, PCNP, FKBPL, JADE1, FAM3C, TXNDC17, TMEM229A, ZNF880, HOXB3, PDCL, CDKN3, ST3GAL1, MIMS1, ARV1, PLPBP, VWA3B, GLI4,
SLC8A2, ABHD14B, FLT4, OR10S1, AKR7A2, LYAR, PAQR9, RRAS, TMEM130, MRPL48, HIGD1A, LRRC46, ERC2, CITED4, IL17RC, DENND2A, STX8, NIPAL1, ZNF197, KLHL27, SLC27A2, CNOT3, BCKDHB, BRD2, CHN1,
FAM149B1, MYO1G, STK38, VPS8, SMG8, GOSR2, ZNF346, TBC1D2, KIF18B, MTSS1, CCR1, RBFOX3, IFI27L1, ESR1, TRBV14, GPRC5B, IL20RA, ASF1A, VTN, NBAS, KMT5A, PITPNA, PDE3B, GNAZ, IGFBP3,
MNT, PDE6G, ICAM5, AFG3L2, FEM1A, HAGHL, RNF180, LRRC27, SMC2, DGKE, C17orf100, TCF3, ARRB1, VPS11, UCKL1, GAPVD1, SPRYD4, GFAP, PREX2, LGALS1, ECT2L, ZBTB6, KLF2, BAP1, LRRC15,
LYPD6B, PSEN2, CCNK, SS18L2, SPRR3, FAM182B, WNT9B, MED26, DERL1, IGLV9-49, SAMD9, ZNF528, ANKS6, SLC6A11, FBXO28, COL22A1, ITPRID2, ATXN2, RABIF, RAB29, KATNA1, PPP1R1C, ZNF577, SH2D4B, ACAT2,
ZDHHC22, GSTCD, SYS1-DBNDD2, COPS2, NUDT9, KCNK1, CERS6, CLXN, ADAM10, CD320, PRDX3, RRM2, FAM187A, ZKSCAN5, CENPQ, MGAT1, CSF3, ZNF575, CMC4, FAAP100, H1-2, SNX13, FNBP1, APH1A, APP,
MTRES1, CEP19, TSKU, CABCOCO1, RHEX, CSTF2, MGAT3, CDKN2B, PCDH10, ZFP62, SAMSN1, PEX11B, HADH, MED25, C21orf91, ANAPC11, ZNF385C, C15orf40, CRYBB2, FAM229B, TTPA, ASAP3, KLF4, ARPC4-TTLL3, CFAP206,
TMEM17, B3GAT3, ARHGAP1, PRDM4, LYRM4, CAMK1D, NTAN1, LCMT1, FZD3, DIAPH2, FIGNL1, TCF25, RPP40, NCEH1, MVB12A, SFT2D1, TAF11, NICN1, PDE8A, MTF1, TMEM69, ATP5F1D, COL4A5, EXT2, DNAJC8,
SH3GL1, MTRF1L, CDC5L, CAPS2, UBALD2, SLC16A12, CLEC4A, TAFA5, WASHC2A, SPATS2, TCAF2C, PHPT1, BIRC7, AMOTL2, SMO, SMS, MGST1, PADI2, ACVR2B, ADI1, CXCL16, DYNC1H1, KREMEN1, NCBP1, CYBRD1,
EIF3E, FBXL6, PPP1R7, MAN1C1, PPT1, TADA1, BTBD6, PSD4, RAB19, FAM20B, KRAS, WASHC3, DNAI4, PKP2, BIVM, EHBP1, CCDC185, SSUH2, C1orf52, SPINT1, SFPQ, SH3BGRL3, DCAF8, POLR2K, FOXF1,
CTU2, FBXO32, CLGN, ITSN1, C10orf55, CDK1, PERP, GRINA, DNAJC10, SLC27A6, CYBC1, C1orf87, DDX19A, ADAMTS19, BTBD1, FAM241A, HNRNPF, FGF11, BAG2, ARID5B, PCDH8, PPP1R12A, PPP1R13L, B9D1, DLG2,
DVL3, MAP3K7, SH3TC1, IFT54, YOD1, SLC50A1, MCAM, NDST1, COL8A1, STEAP1B, RAB25, EMP1, SURF4, PPP1R18, ACSS2, AP3B2, CELA3B, KDSR, EBF4, MALRD1, METAP1, OAZ1, TMED1, TRIM68, RUNDC3A,
TRAF1, SNAP29, WFDC1, XKR4, SYNPO2, THYN1, RETREG3, BSPRY, MAP3K8, LGALS8, CSF1, AP1S1, KIZ, ZNF586, CPE, MEGF10, B3GNT5, CDPF1, EIF1B, ATP6V1D, MAPK8IP1, FLOT2, OXLD1, TLCD4, PGA3,
RNF13, BLTP1, SEC24A, KLLN, POLR2C, CXCR4, UPF3A, RINT1, PHKA1, MS4A13, ARAP1, SLC39A3, NUP98, SLC38A2, COX15, GLUL, CHD1, FANCB, CIB2, ZBED8, CDK3, UBE2S, LRRC14, LZTR1, BCR,
SLC16A1, EPC2, HYCC1, NANOGP8, PNO1, ARHGAP8, NIPSNAP3A, TMED5, DCTN4, FAM120B, NAF1, ADAP2, CMTR2, PPIB, ACSL4, CDK5RAP3, FXYD3, SMCHD1, DYNLT2B, HLTF, ARAP2, GSTM2, MAP4K4, ITGA3, MRPL10,
CLDN10, PSMD6, NT5DC1, CCNF, TESMIN, VXN, SAXO2, FBXL9P, SLC44A3, ADGRB2, STC2, CSK, LRRC63, DHFR2, TXNL4A, LYPD3, CLDN6, SMYD3, RPL11, BBS2, AZIN1, TBCEL, UBE2Q1, TEX19, SH3RF3,
GPX4, MGAT4A, ZNF12, ZNF653, PTAR1, CCNE1, POU2F3, TRERF1, ORC2, TERF1, ZNF483, UBE4B, ARNT, PRCD, RPAP3, GPR137B, NFIX, GALE, IGFL4, ARAF, IGHV7-81, GNAL, PARPBP, ANK3, SPTSSB,
NOSIP, MISO1, ATP9B, USP39, MYO3A, OBSCN-AS1, RTKN2, MAN2B1, ANKS1A, SCNN1G, DZANK1, CCDC87, NECTIN2, GPR19, DROSHA, FGF13, AMMECR1, EIF4E2, MNX1, TBC1D25, RNFT2, FGF8, VRK1, LPCAT2, IZUMO4,
RGS16, IPMK, GGPS1, ISY1, MAPKAPK2, PHKA2, NRF1, SYTL1, ABCB9, NFAT5, LZTS3, MATN2, GSTZ1, KLK6, CD164, SRD5A1, TMEM63B, PUS10, ENTPD7, TRMT112, NSD2, ADAMTS3, NCKAP5L, CLCC1, FN3K,
DENND1B, MCOLN3, CAPZA2, CPTP, FUNDC1, KLHL6, FADS1, CFAP65, ZNF616, TXN2, KPNB1, DNAJA3, BMP7, MSI2, MTHFD1L, TMEM132B, TAX1BP3, TAF9B, BAX, CPLANE2, ATP5F1E, ZSCAN2, ALOXE3, RELL1, C11orf24,
NANS, ALDH3B1, CTNNBL1, IGLV3-12, DDX46, FAM186A, IQUB, CCDC47, USP5, PPM1L, TMEM117, TMEM120B, PPIL4, THAP5, SDR16C5, PLK1, BID, MEIS1, CCDC40, FADS3, HSPA9, PLPP4, SLFNL1, MAPK11, STARD3NL,
PALM3, GMDS, TMEM105, TMEM178B, SLC27A3, ODAD3, ZNF484, FA2H, ZBTB20, PRXL2C, ERI1, CMC1, TRAV39, CISH, PPP1R8, ADAMTS8, VMP1, NXT2, C17orf58, RAD23A, TZMP1, LTB4R, HSPB6, ANP32B, MRPS21,
ACTN1, SLFN12L, DCUN1D2, IMPA2, GPR27, ERRFI1, AGBL2, HINFP, MTHFD2, SAMD3, GOLGA1, MRPL47, RHOBTB3, PDE2A, LAMC3, DAB2IP, CDCP2, FGA, CUL3, B3GNT6, NDUFB3, INO80E, TKT, HDHD5, AFDN,
TMEM132D, ADD1, RASGEF1B, PM20D1, SH3BP5, ZFTRAF1, RCOR3, SPX, VGLL3, EMC4, NUMA1, CCDC92, SEC11C, DAZAP1, ADGRE2, SNX9, CLDN34, BZW2, SUGT1, DRAXIN, FAM161A, ATP5MF, SLC35G1, ZBED3, CEP55,
NUF2, SMAD5, TSC22D1, GDI1, BEAN1, BANK1, CREB3L2, PCDHA13, FAM111B, IVL, ZFP41, DDX42, CLSTN3, ATOSA, DNAJC28, TSPAN5, CRYM, WLS, SCEL, MEPCE, PPP1R15B, FASTKD5, WNT10A, MYG1, POLD3,
MAOB, PRKG2, ANKRD63, RASL11B, NDUFAF3, CLCN5, FGF12, RTL5, DHX38, IGSF3, FAM3A, SLC16A10, MRPS25, RSPH4A, EIF2B5, PEX5, PPP4C, CLIC6, PDE4B, EIF4E, KLF16, BBC3, HPS5, LRRC8D, LRR1,
H2BC26, SLC6A9, MON1A, BUD31, CNNM2, MAP4K3, RPL10A, NAA16, NINJ2, ERCC5, OAZ3, DCXR, ITLN2, RAB27A, UBA52, ROPN1L, EEF1E1, PPCDC, RAB10, BLNK, SPATS2L, SLAIN2, LRRFIP2, LRRC1, MCTP1,
TCAP, LMX1B, ALYREF, SLC38A12, ZNF28, LEPROTL1, NEIL1, DLG4, TWNK, RRP7A, PPP1R12C, CACNB1, ZNF665, GATAD1, EXOC4, SEZ6L2, GOLGA8A, LRP11, ANKH, SPTB, SNX22, DDHD2, TEPSIN, TMEM184C, NELFCD,
SACK1G, MYORG, LRPAP1, WDR74, NUP160, PNPLA7, PARP14, EVX1, OXT, FYB2, TNR, CXCR6, TSR3, MITD1, RWDD4, DPH5, PCDHB6, VRK2, IMPDH2, TDP1, TRPC3, AGR2, MGMT, SP3, DNASE1,
SLC35G6, NEBL, ESR2, MYLK, H4C1, CCDC7, IL6R, DMXL2, LAMB1, RB1, TTYH2, PFKFB3, MMP10, ANKRD17, EP400, XIRP2, SSMEM1, SPO11, ARF4, USP33, ZFP14, RTP1, ITGA7, EEIG2, TNFSF9,
LARP7, GMEB1, YLPM1, BMP8B, SMOC2, THSD4, GTF2B, NKAIN3, RABGGTB, TAF7, GLOD5, SCLY, PYGO2, CXCL12, INTS12, PAPOLG, EN2, RHPN2, BRCA1, INPP5K, TOR3A, MAN1B1, NXN, MRE11, TP53BP1,
PRMT6, RCCD1, AGFG2, UQCRB, PHF24, ITFG2, PERM1, ZNF789, ANKRD37, CIAO2B, GABBR2, SH3GLB1, GNA13, CNPY1, MRPL18, CXXC5, TGDS, OTUB1, GLO1, CNNM3, ATXN3, SIRT2, CCDC102B, CHST9, TRPM7,
SF3A2, GNAT2, INTS14, TUBA1C, TAF9, FPR1, CALHM6, FRMPD2, CCDC137, POLR3D, EZH2, AMIGO3, MX2, STXBP5L, TMEM128, ZNF891, FBXO3, DST, OSBPL3, MRGPRF, APBA2, ETV1, TPST1, DNAJC13, ALK,
RRAGA, SYF2, SCN5A, DPY19L1, CNN2, HECTD1, KLF6, EPS8, SHC1, TMEM25, LGMN, TIMCC, MYH11, STIMATE-MUSTN1, CD46, STK17B, TTC28, CLDN16, LHFPL4, RNF212, NOPCHAP1, GTF3C4, STAG3, SAMD13, ESS2,
CENPH, NSMCE3, PLEKHB2, ACTN4, CCDC142, PLD2, GNAO1, GMPPA, NALF2, NTSR1, UMPS, AKIRIN2, KPNA7, ACOT11, KCNIP4, PNPLA3, DDX31, FDXACB1, KRABD2, DENND2D, ANKRD35, SMIM35, KCNC4, MEAK7, HGFAC,
WDR62, PDCD1LG2, BLOC1S3, BHLHE40, CBX4, EXT1, SELENOM, ZNF788P, ASPA, WDCP, DELEC1, PFAS, KCNC1, GINS1, SLC25A53, ZNF45, RPSA, RUFY4, SMARCC2, PRR23B, ATP6V1F, NRTN, BACH2, ATXN7L3B, NAPEPLD,
CHCT1, AGAP1, MRPL2, NUDT18, SNX4, CBX8, FUBP1, DOCK7, STAT5A, REPIN1, SUMF2, EPOR, SCPEP1, DESI2, CASP3, RFTN1, NDRG3, TWSG1, BRME1, SURF6, VTCN1, CIMIP2C, PNMA5, FCHO2, OTP,
ASIC2, PDE5A, TINF2, TMEM126B, EMC3, PSMA2, PI4K2A, SYP, RHOG, FOXO6, IRAK2, PPP6R1, MAP3K1, RAN, XYLT2, TGM2, STK40, SAT1, FAM76A, LFNG, TPT1, LYPLA1, PABPC4L, BAIAP2, KLHL18,
SMCP, UBAP1L, MAGEL2, TMCO1, GLT1D1, ACAA2, YARS2, GPER1, SLC16A11, DAPK2, MOGS, HIF3A, FAM177B, CYP1A1, HESX1, GPR141, BET1L, PATL1, MYDGF, C2orf92, PCP4L1, C8orf33, BCAR1, PRKD3, RIOK2,
CARD10, TRMT10A, LMBR1L, MTIF3, TRAPPC6A, LTBP3, RNF150, NPLOC4, SHPRH, EIF5, SNX24, WFDC2, CLCNKB, MTERF1, PTER, UBXN1, NIPA1, ARHGAP27, FBXL7, ICA1L, ARMCX6, PHF21A, ZNF284, FZD7, TNFRSF11A,
APOL2, PRR7, TFG, ACTR1B, PDHB, FIP1L1, R3HDM1, TPD52L1, DCLK2, ZFAND2B, OCRL, SKA3, RFC4, ZNF524, UBP1, OTOG, METRN, PINK1, RAB30, PEF1, SEMA7A, ZNF24, INPP5E, CDC37, DTX4,
EPHB1, HK1, RFXANK, IL34
